NAMPT
Homo sapiens, Harmonizome dataset Pathway Commons Protein-Protein Interactions

nicotinamide phosphoribosyltransferase. This gene encodes a protein that catalyzes the condensation of nicotinamide with 5-phosphoribosyl-1-pyrophosphate to yield nicotinamide mononucleotide, one step in the biosynthesis of nicotinamide adenine dinucleotide. The protein belongs to the nicotinic acid phosphoribosyltransferase (NAPRTase) family and is thought to be involved in many important biological processes, including metabolism, stress response and aging. This gene has a pseudogene on chromosome 10. [provided by RefSeq, Feb 2011] (NCBI Entrez Gene Database, 10135)

Link: http://www.ncbi.nlm.nih.gov/gene/10135
Set type: interacting protein
Association: protein-protein associations from low-throughput or high-throughput protein-protein interaction data
Measurement: association by data aggregation

Genes (63):
- ADORA2A (adenosine A2a receptor)
- ADSL (adenylosuccinate lyase)
- AKT2 (AKT serine/threonine kinase 2)
- ALDH7A1 (aldehyde dehydrogenase 7 family member A1)
- ALDH9A1 (aldehyde dehydrogenase 9 family member A1)
- AMBRA1 (autophagy and beclin 1 regulator 1)
- ANKFY1 (ankyrin repeat and FYVE domain containing 1)
- ANXA6 (annexin A6)
- ASNS (asparagine synthetase (glutamine-hydrolyzing))
- ASS1 (argininosuccinate synthase 1)
- CAND1 (cullin associated and neddylation dissociated 1)
- CBR1 (carbonyl reductase 1)
- CD81 (CD81 molecule)
- COPA (coat protein complex I subunit alpha)
- CTSA (cathepsin A)
- CUL5 (cullin 5)
- DCAF1 (DDB1 and CUL4 associated factor 1)
- DCAF11 (DDB1 and CUL4 associated factor 11)
- DCAF17 (DDB1 and CUL4 associated factor 17)
- DCAF5 (DDB1 and CUL4 associated factor 5)
- DDA1 (DET1 and DDB1 associated 1)
- DDB1 (damage specific DNA binding protein 1)
- DDB2 (damage specific DNA binding protein 2)
- ECHS1 (enoyl-CoA hydratase, short chain 1)
- ESD (esterase D)
- ETFA (electron transfer flavoprotein subunit alpha)
- FANCA (FA complementation group A)
- FARSB (phenylalanyl-tRNA synthetase subunit beta)
- FKBP4 (FKBP prolyl isomerase 4)
- FTL (ferritin light chain)
- GGT1 (gamma-glutamyltransferase 1)
- GMPS (guanosine monophosphate synthase)
- GSR (glutathione-disulfide reductase)
- HADHA (hydroxyacyl-CoA dehydrogenase trifunctional multienzyme complex subunit alpha)
- HNF4A (hepatocyte nuclear factor 4 alpha)
- IDH3A (isocitrate dehydrogenase (NAD(+)) 3 catalytic subunit alpha)
- IFITM3 (interferon induced transmembrane protein 3)
- IGF1R (insulin like growth factor 1 receptor)
- INSR (insulin receptor)
- LAP3 (leucine aminopeptidase 3)
- LARS1 (leucyl-tRNA synthetase 1)
- LTA4H (leukotriene A4 hydrolase)
- MCM2 (minichromosome maintenance complex component 2)
- MVD (mevalonate diphosphate decarboxylase)
- NANS (N-acetylneuraminate synthase)
- NDRG1 (N-myc downstream regulated 1)
- NEDD8 (NEDD8 ubiquitin like modifier)
- NIPSNAP2 (nipsnap homolog 2)
- NRBF2 (nuclear receptor binding factor 2)
- NRF1 (nuclear respiratory factor 1)
- PA2G4 (proliferation-associated 2G4)
- PEPD (peptidase D)
- PGK1 (phosphoglycerate kinase 1)
- PRKAA1 (protein kinase AMP-activated catalytic subunit alpha 1)
- PRKDC (protein kinase, DNA-activated, catalytic subunit)
- SEPTIN9 (septin 9)
- SHMT2 (serine hydroxymethyltransferase 2)
- SRM (spermidine synthase)
- TARS1 (threonyl-tRNA synthetase 1)
- UBC (ubiquitin C)
- UBE2L6 (ubiquitin conjugating enzyme E2 L6)
- WARS1 (tryptophanyl-tRNA synthetase 1)
- WDTC1 (WD and tetratricopeptide repeats 1)
